microRNA: hsa-miR-4482-3p
Species: Homo sapiens
Database: DIANA-TarBase v9

Targets supported by HITS-CLIP (27):
- ACSL3 (acyl-CoA synthetase long chain family member 3)
- ARFGEF1 (ARF guanine nucleotide exchange factor 1)
- B2M (beta-2-microglobulin)
- BRIX1 (biogenesis of ribosomes BRX1)
- CCNB2 (cyclin B2)
- DNAJC13 (DnaJ heat shock protein family (Hsp40) member C13)
- DNER (delta/notch like EGF repeat containing)
- EFEMP1 (EGF-like fibulin extracellular matrix protein 1)
- GPSM2 (G protein signaling modulator 2)
- HNRNPA2B1 (heterogeneous nuclear ribonucleoprotein A2/B1)
- HOOK3 (hook microtubule tethering protein 3)
- HSPA8 (heat shock protein family A (Hsp70) member 8)
- JUNB (JunB proto-oncogene, AP-1 transcription factor subunit)
- KAT6A (lysine acetyltransferase 6A)
- KIF2A (kinesin family member 2A)
- LBR (lamin B receptor)
- MT-CO3 (mitochondrially encoded cytochrome c oxidase III)
- NAP1L5 (nucleosome assembly protein 1 like 5)
- NHS (NHS actin remodeling regulator)
- PAFAH1B1 (platelet activating factor acetylhydrolase 1b regulatory subunit 1)
- PHLDB2 (pleckstrin homology like domain family B member 2)
- QSER1 (glutamine and serine rich 1)
- RHOT1 (ras homolog family member T1)
- RICTOR (RPTOR independent companion of MTOR complex 2)
- SLC25A4 (solute carrier family 25 member 4)
- SLK (STE20 like kinase)
- TNPO1 (transportin 1)

Targets supported by HITS-CLIP, PAR-CLIP (1):
YWHAE

Targets supported by PAR-CLIP (50):
- ACTB (actin beta)
- APC (APC regulator of Wnt signaling pathway)
- ARL6IP1 (ARL6 interacting reticulophagy regulator 1)
- ASCC3 (activating signal cointegrator 1 complex subunit 3)
- ATP2B1 (ATPase plasma membrane Ca2+ transporting 1)
- ATP5MK (ATP synthase membrane subunit k)
- BAG1 (BAG cochaperone 1)
- CCDC59 (coiled-coil domain containing 59)
- CCNB1 (cyclin B1)
- CREB3L2 (cAMP responsive element binding protein 3 like 2)
- CREB5 (cAMP responsive element binding protein 5)
- FAM107B (family with sequence similarity 107 member B)
- FLVCR1 (FLVCR choline and heme transporter 1)
- H3-3B (H3.3 histone B)
- HERPUD1 (homocysteine inducible ER protein with ubiquitin like domain 1)
- ILF3 (interleukin enhancer binding factor 3)
- KPNA2 (karyopherin subunit alpha 2)
- METAP2 (methionyl aminopeptidase 2)
- MOB1A (MOB kinase activator 1A)
- MTHFD2 (methylenetetrahydrofolate dehydrogenase (NADP+ dependent) 2, methenyltetrahydrofolate cyclohydrolase)
- NBDY (negative regulator of P-body association)
- NUFIP2 (nuclear FMR1 interacting protein 2)
- PAXBP1 (PAX3 and PAX7 binding protein 1)
- PTMA (prothymosin alpha)
- RAPGEF6 (Rap guanine nucleotide exchange factor 6)
- RPL11 (ribosomal protein L11)
- RPL35A (ribosomal protein L35a)
- RPL5 (ribosomal protein L5)
- RPS6 (ribosomal protein S6)
- SF3B3 (splicing factor 3b subunit 3)
- SFPQ (splicing factor proline and glutamine rich)
- SLC2A1 (solute carrier family 2 member 1)
- SON (SON DNA and RNA binding protein)
- SRSF3 (serine and arginine rich splicing factor 3)
- SSR1 (signal sequence receptor subunit 1)
- TCF7L2 (transcription factor 7 like 2)
- TGIF2 (TGFB induced factor homeobox 2)
- TIPARP (TCDD inducible poly(ADP-ribose) polymerase)
- TMED5 (transmembrane p24 trafficking protein 5)
- TOMM20 (translocase of outer mitochondrial membrane 20)
- TOMM5 (translocase of outer mitochondrial membrane 5)
- TUFM (Tu translation elongation factor, mitochondrial)
- UGCG (UDP-glucose ceramide glucosyltransferase)
- VDAC1 (voltage dependent anion channel 1)
- VPS26A (VPS26 retromer complex component A)
- WEE1 (WEE1 G2 checkpoint kinase)
- YWHAG (tyrosine 3-monooxygenase/tryptophan 5-monooxygenase activation protein gamma)
- ZBTB10 (zinc finger and BTB domain containing 10)
- ZHX1 (zinc fingers and homeoboxes 1)
- ZNF805 (zinc finger protein 805)
